Organism: Canis lupus familiaris
Source: Gene Ontology annotations
Aspect: molecular function
Evidence codes: IEA electronic annotation

Genes annotated directly (2):
- BEST2 (bestrophin 2): enables, IEA
- BEST4 (bestrophin 4): enables, IEA

GO term: bicarbonate channel activity
Enables the energy-independent facilitated diffusion of bicarbonate through a transmembrane aqueous pore or channel.
Identifier: GO:0160133
Synonyms: hydrogencarbonate channel activity
Parent terms: is a bicarbonate transmembrane transporter activity; is a channel activity
